# PMC5834868-12885 2018 Article 4161.nxml--Up-stream Gene

Organism: Homo sapiens
Source: Enrichr library Rummagene signatures
Set type: gene sets mined from supplementary tables of open-access papers
Resource: https://rummagene.com/

Labelled up (23):
- ALAD (aminolevulinate dehydratase)
- ARHGAP8 (Rho GTPase activating protein 8)
- ASXL1 (ASXL transcriptional regulator 1)
- BAIAP2L1 (BAR/IMD domain containing adaptor protein 2 like 1)
- C2CD3 (C2 domain containing 3 centriole elongation regulator)
- CDC14B (cell division cycle 14B)
- CDC14C (cell division cycle 14C)
- COL7A1 (collagen type VII alpha 1 chain)
- COQ9 (coenzyme Q9)
- CST3 (cystatin C)
- DENND2C (DENN domain containing 2C)
- EEF1D (eukaryotic translation elongation factor 1 delta)
- GBP1 (guanylate binding protein 1)
- GBP2 (guanylate binding protein 2)
- GBP3 (guanylate binding protein 3)
- HDGF (heparin binding growth factor)
- HSD17B4 (hydroxysteroid 17-beta dehydrogenase 4)
- KMT2E (lysine methyltransferase 2E (inactive))
- MAP2K5 (mitogen-activated protein kinase kinase 5)
- MGRN1 (mahogunin ring finger 1)
- NSUN4 (NOP2/Sun RNA methyltransferase 4)
- NUDT14 (nudix hydrolase 14)
- PPP2R1A (protein phosphatase 2 scaffold subunit Aalpha)

Study: PMC5834868
